RASopathy
Caenorhabditis elegans, Alliance of Genome Resources disease annotations

A syndrome that has material basis in mutations in genes that alter the Ras subfamily and mitogen-activated protein kinases that control signal transduction.

Identifier: DOID:0080690
Synonyms: RAS/mitogen-activated protein kinase syndrome; RASopathies
Parent terms: is a syndrome
Child terms with annotated genes: Costello syndrome (2); cardiofaciocutaneous syndrome (3); Noonan syndrome-like disorder with loose anagen hair (2); Noonan syndrome with multiple lentigines (3); schwannomatosis (3); Noonan syndrome (14); neurofibromatosis (5)
Evidence codes: IEA electronic annotation; IMP mutant phenotype

Associated genes (5):
- let-60 (Ras protein let-60): implicated, IMP PMID:24705357; IMP (n1046) PMID:24705357
- mek-2 (Dual specificity mitogen-activated protein kinase kinase mek-2): implicated via orthology, IEA based on Dsor1 (Dme)
- mpk-1 (Mitogen-activated protein kinase mpk-1): implicated via orthology, IEA based on MAPK1 (Hsa)
- ras-1 (R-RAS related): implicated, IMP PMID:24705357
- soc-2 (Leucine-rich repeat protein soc-2): implicated via orthology, IEA based on shoc2 (Dre)

Further genes annotated to more specific terms (14):
ptp-2, ras-2, sos-1, srp-8, nfm-1, gsp-1, gap-1, coq-6, srp-2, lin-45, snfc-5, ndk-1, sli-1, mys-4
